dorsal root ganglion development (GO:1990791)
Rattus norvegicus, miEAA, GO Annotations indirect mature

microRNAs (1):
rno-miR-200a-3p
